Organism: Rattus norvegicus
Source: Gene Ontology annotations
Aspect: biological process
Evidence codes: IEA electronic annotation; ISO sequence orthology; ISS sequence or structural similarity

Genes annotated directly (2):
- Syk (spleen associated tyrosine kinase): involved in, ISS; ISO
- Trim69 (tripartite motif-containing 69): involved in, ISS; IEA; ISO

Genes annotated directly: involved in, IEA; ISO (8):
Marchf5, Tab1, Herc6, Slc19a1, Kat2a, Pikfyve, Mul1, Btk

Genes annotated directly: involved in, ISO (6):
Egfr Map3k7 Myo1f Rnf39 Trim10 Zdhhc9

GO term: positive regulation of cGAS/STING signaling pathway
Any process that activates or increases the frequency, rate or extent of of cGAS/STING signaling pathway.
Identifier: GO:0141111
Parent terms: is a regulation of cytoplasmic pattern recognition receptor signaling pathway; is a positive regulation of pattern recognition receptor signaling pathway; is a positive regulation of intracellular signal transduction
Regulates: positively regulates cGAS/STING signaling pathway
